Organism: Rattus norvegicus
Source: miEAA, GO Annotations indirect mature

microRNAs (2):
- rno-miR-29b-3p
- rno-miR-124-3p

microRNA set: regulation of inward rectifier potassium channel activity (GO:1901979)
